Polymerase switching
Homo sapiens, miEAA, miRPathDB Reactome mature

microRNAs (10):
- hsa-miR-134-5p
- hsa-miR-6765-5p
- hsa-miR-4253
- hsa-miR-4513
- hsa-miR-3945
- hsa-miR-193b-3p
- hsa-miR-888-3p
- hsa-miR-3118
- hsa-miR-6855-3p
- hsa-miR-6862-5p
